# MICONAZOLE NITRATE

Organism: Homo sapiens
Source: DGIdb

Targets (16):
- HSP90AA1 (heat shock protein 90 alpha family class A member 1): DTC
- TRPV5 (transient receptor potential cation channel subfamily V member 5): blocker; GuideToPharmacology
- CYP2C19 (cytochrome P450 family 2 subfamily C member 19): DTC
- CYP2C9 (cytochrome P450 family 2 subfamily C member 9): DTC
- NR1I2 (nuclear receptor subfamily 1 group I member 2): PharmGKB
- CYP3A7 (cytochrome P450 family 3 subfamily A member 7): NCI
- IDH1 (isocitrate dehydrogenase (NADP(+)) 1): DTC
- CYP2D6 (cytochrome P450 family 2 subfamily D member 6 (gene/pseudogene)): DTC
- BAZ2B (bromodomain adjacent to zinc finger domain 2B): DTC
- ABCB1 (ATP binding cassette subfamily B member 1): NCI
- CYP3A4 (cytochrome P450 family 3 subfamily A member 4): DTC, PharmGKB
- GMNN (geminin DNA replication inhibitor): DTC
- VDR (vitamin D receptor): DTC
- KDM4A (lysine demethylase 4A): DTC
- CYP1A2 (cytochrome P450 family 1 subfamily A member 2): DTC
- TRPM2 (transient receptor potential cation channel subfamily M member 2): blocker; GuideToPharmacology
